# Mesenchymal cell, Bladder mucosa

Organism: Mus musculus
Source: CellMarker 2.0
Tissue: Bladder mucosa
Condition: normal

Marker genes (3):
- Dcn (decorin): experiment (PMID 33953164)
- Sparc (secreted acidic cysteine rich glycoprotein): experiment (PMID 33953164)
- Vim (vimentin): experiment (PMID 33953164)

Cell Ontology: CL:0008019
Papers: Single-cell analysis reveals urothelial cell heterogeneity and regenerative cues following cyclophosphamide-induced bladder injury. Cell death & disease 2021 (PMID 33953164)
